KAT5 (Homo sapiens): relations recorded in MSigDB transcription factor motif sets

KAT5 has its expression controlled by ARNT; ATF4; E4F1; ELK1; ETS1; ETV7; GABPA; GABPB1; GABPB2; GCM1; HNF4A; MAX; MAZ; MEIS1; MYC; OR5I1; PAX3; PAX4; RORA; SP1; SREBF1; TFAP2A; TFAP2C; TFCP2; VDR.
KAT5 has its expression controlled by ZIC3.